# mmu-miR-375

Organism: Mus musculus
Source: Enrichr library TargetScan microRNA 2017
Set type: predicted targets of a microRNA
Resource: http://www.targetscan.org/

Genes (1756):
Mocs1 Gpr61 Sgo1 Slc6a1 Copb1 Dlc1 Naaladl2 Crebzf Mapk14 Tbrg1 Rnf103 NAT16 Gfra1 Zfp354a Hook3 Astn1 Unc5c Erc1 Apoa5 Grin2a Lin7a Zhx3 Dennd1b Ccdc50 Tdrd12
Ppp1r12b Ctnnb1 Sntb1 Srrm3 Ctxn2 Duox2 Dis3 Adam22 Mcm4 Ttc17 Kcna1 Ccs Fam168b Saa2 Hhat Sack1h Mysm1 Slc45a3 Sumo2 Cd6 Spef2 Cnrip1 Cdc50a Jmy LUZP6
Grin3a Map3k7cl Lancl1 Siglec1 Ebf3 Dusp6 Thbd Slc4a10 Grem2 Pcdha9 Tgds Usp38 B3galt1 Sorcs1 Map4k5 Nudt9 Col3a1 Sestd1 Wnt5a Fzd3 Nwd2 Clstn2 Usp14 Diaph2 Dact2
Cic Usp51 Edar Tril Evi2a Lrp4 Zdhhc15 Tmem154 Ube2f Olfml2a Tmem132c Galnt10 Slc10a2 Fto Ca8 Tmpo Cog2 Pdcd6ip St6galnac5 Rflnb Ttll2 Stam Six3 Rasd1 Btrc
Spon2 Wnt4 Sypl2 Sik3 Nalf1 Dclk1 Cetn3 Mest Pdcd2 Rbm27 Zswim7 Zeb1 Trps1 Tmprss4 Eef1e1 Elp5 Map3k5 Rbbp9 Tiam1 Mkrn1 Nars1 Dlg2 Minpp1 Cybb Ccdc78
Nkx2-3 Hcn1 Ccdc73 Rb1cc1 Slc22a6 Lrrc2 Npas3 Kmt5b Muc15 Timm8a1 Nudt2 Hipk2 Sema6d Dnajb14 Elavl3 Ptgs1 Cpne3 Bcl11a Tcf20 Hdhd2 Tcaim Art4 Epb41l3 Col12a1 Smarca2
Fhl1 Susd6 PCDH11Y Polr2a Fhip2a Asph Klf4 Dynlt3 Abca5 Dnajc18 Prkd3 Proser1 Hoxd3 Zdhhc2 Rab40b Sfmbt2 Ptdss2 Pag1 Pappa Gata4 Tmem184b Spry4 Ccnjl Rgs20 Map3k13 Larp1
Prrc2b Pcdh19 Atp1a2 Trpv1 Lats1 Rad54b Lipg Itga11 Panx2 Nlk Rbpms Trim2 P2ry13 Lmo4 Iffo2 Purb Arhgap26 Samd4 Gata6 Srsf7 Erbb4 Dock5 Zfp148 Cdkn1a Lgalsl
Zbtb38 Tmem139 Pias1 Dok6 Ube4a Kcna4 Dhfr Gabra1 Slc23a1 MAGEA12 Adamts3 Srd5a2 Rtf1 Tspan2 CENPBD1 Senp2 Mmp7 Steap4 Mau2 Bora Lhx9 Coro2a Nrg2 Atp6ap1 Afap1l1
Prmt2 S100z Taok1 Gspt1 Sync Rft1 Coxfa4 Fbxo10 Mtf1 Extl1 C9ORF40 Prmt9 Tmem65 Aqp2 Lgr4 Mgat4a Cox7b Celf4 Sh3bgr Pkhd1l1 Rrn3 Prpf4 Asb13 Cept1 Lipa
Map10 Tsn Tmem33 Hapln1 Derl1 C1ORF21 Plbd2 Zranb1 Ehhadh Pdzrn4 Pax6 Psd3 Foxc1 Sh3tc2 Lrat Prlhr Insl3 B3gat1 F2r Wscd1 Tbx18 Mrpl40 Enah Robo2 Pcdh11x
Zfp281 Mtf2 Ldb3 Lrrk2 Creb1 Aggf1 Sgms1 Tph2 Ppp2cb Cacna1e Kcnj10 Slc38a1 Kdsr RSPH3 Rims1 Crem Sntb2 Rcbtb2 Entpd1 Atxn1 Hnrnpr Ccdc39 Osbp2 Prpf8 C18ORF54
Psmd14 Thnsl1 Pik3ap1 Atrn Alg13 Slc35b4 Ppargc1a Ppp2r1b Ccser2 Ttc7b Eif4ebp2 Stxbp5l KIAA1755 Dcp2 Tktl1 Eif4g3 Ap1s2 Slc43a1 Mpp7 Chm Castor2 Ptgs2 Ppm1a Ebf2 Hccs
Cyb5a Mier3 C4ORF19 SERPINA1 Ctso Rftn2 Stc1 Supt3 Arhgap35 Taf8 Klf6 Plxna4 Slc25a47 Tmem164 Itga4 Fam217b Cldn10 Sema6a Dhrs1 Cep55 Pnma2 Erp44 Adcy9 Pah Socs4
Fgf4 Lhfpl3 Slc47a1 Ereg Wnk1 Ubn2 Clec5a Ccnf KCNK17 Gatad2b Fam120c Brca1 Icos Pdrg1 Jakmip3 Eid2 Samd8 Umodl1 Bahcc1 Cacnb4 Tmem185b Lclat1 Tbc1d9 Hoxc10 Hlf
Wdfy3 Bach2 Epha4 Camk2g Pde4a Ptpdc1 Grhl1 Ribc1 B4galt5 Washc4 Scnm1 Grik5 Pop4 Hmgxb4 Nrp1 Megf10 Gtpbp8 Fut4 Cyb561d1 Pakap Rab3b Atg2b Tmem38b Tpr FPGT-TNNI3K
Fut8 Pacsin1 Btg1 Or51e1 Rbm24 Wdr26 Tmtc2 Nfatc1 Oxsr1 Rimkla Syncrip CLCA4 Crb2 Dcaf7 Eif1 Pik3r4 Samtor Atp8a2 Zmym4 Lrp2bp Dnajc3 Sel1l Hnf1b Cd5 Rdx
C8ORF44 Zcchc14 Hspa13 Wbp2nl Zfp521 Pln Ahcyl2 Ireb2 Wipf2 R3hcc1l Rapgef6 Adamts17 Brinp1 Msl2 Hoxc11 Birc2 Hoxa3 Samd13 Cdc14b Cped1 Atp1b1 Col4a4 Pamr1 Cep85l Lrp8
Ddx6 Tbc1d8b Nus1 Tdrd6 Tafa3 Ppp2r2a Grm3 Mllt3 Mrgprf Phlda1 Fgf7 Efcab5 Pdgfc Jph4 Ppm1b Rbfox2 Tlk2 Pds5a Hnrnpa3 Nkain1 Ddx23 Bcl6 Fam135b Septin5 Hsd17b12
Foxf1 Retreg3 Cd34 Cbx3 Fam110d Tmx3 Ccnyl1 Acsl3 Cd2ap Tmem132d Abhd5 Foxl1 Synj2bp Phactr2 Sos2 Clec9a Rps11 Septin6 Bend4 Nfix Grhl3 Rbm39 Pfkfb2 Sec13 Mon2
Senp7 Anxa13 Ankle2 Fam114a2 Gpank1 Slc25a40 Dram1 Xpr1 C16ORF52 Pnn Diras2 Slc24a3 Gk5 Naa60 Eif3j1 Boll CCDC140 Arl4d Amt Cripto Net1 Sowaha Fbn2 Ano3 Ttc39c
Aldh3a2 Cnot4 Anapc2 Ehf F13a1 Il13 Ssx2ip Opn5 Chmp1b Fam168a Mib1 Cers6 Flrt2 Nudt13 Rbm41 Kif27 Lpar4 Atf3 Zfp592 Mbnl1 Fgf5 Ctns Dctd Nr5a2 Palld
Gemin2 Chsy1 Ubqln1 Ola1 Cadps Marchf5 Arl2bp Ap3m1 Mbd5 Klhl42 SLC2A14 Eid3 Ttc5 Mmd Kctd2 Slc25a46 Txn2 Mkln1 Cdh23 Cnbd2 Ppm1h Pdxdc1 Acap2 Mcmbp Fbxo25
Adcy1 Kif3c Arl14 Mpc1 Trim36 Stx3 Kcnab1 Klf5 Shb Dcdc2a Ccser1 Lifr Mme Kctd9 Nox4 Mrpl45 Fchsd2 Cdk6 Atp2b3 Igfbp5 Elavl2 Zfhx4 Pgr Sos1 Esr1
Niban2 Hoxb3 C6ORF141 Ptprq St8sia3 Pdcd1lg2 En1 Ahr Prkca Zmym2 Slc35a3 Tchh Pxmp4 Mxd1 Slc18a2 Srgap3 Acp1 Pcbp2 Snx30 Rnf170 Rbms2 Usp53 Triqk Bivm Tef
Abt1 Slmap Slc25a15 Trim67 Slc9a4 Mybl1 Med21 Alg3 Fosl1 Igsf10 Epb41l2 Pym1 Agfg1 Ntsr2 Epg5 Slco3a1 Pkia Ncstn Crim1 Armc8 Nkx2-1 Pex11a CXORF21 Ncoa2 Myo5c
Zbtb41 Fam241a Phlpp1 Snrk Taf1 Mapk11 Pard3b Cntln Plaa Tmem220 Pde6d Slc38a2 C4ORF33 Ednrb Mrpl18 Zfat Hspa9 Tfcp2 Habp2 Isl2 Asap1 Ssh1 Tmem174 Cngb3 Sh3bp1
Cep170 Phf14 4933427D14Rik Drp2 Adipor2 Rab7 Spata18 Bmx Klf7 Xylt1 Tmem117 Hyal4 Jarid2 Lamc2 Dlg3 Arhgef12 C8ORF86 Ccne2 Rcn1 Tet2 Abca13 Lpar1 Mcts1 Top1 Serinc5
Tmem170b Slc2a3 Atp11a Zfp704 Ankhd1 Triml1 Fkbp14 Cenpo Zic1 Msrb3 Creb3l2 Fzd4 Ppp3cb Rock2 Inka2 Sucnr1 Nap1l5 Clca2 Pgrmc1 Mbnl3 Ube2d1 Ralgapa2 Zdhhc9 Trak2 N4bp2l2
Ms4a1 Ak4 Fzd8 Adcy6 Zfp276 LINC01565 Ghitm Clec14a Slc37a2 Akap1 Socs5 Pltp Evi5 Calu B4galnt2 Polr3f Sgip1 Smc1a Fzd5 Peli1 Uqcc1 Mlh3 Matr3 Lypd6 Pirt
Tkfc Naa50 Golm2 Tcf4 Zdhhc21 Rnf125 Igfbp4 Huwe1 Adcyap1 Med14 Prlr C10ORF111 Gnao1 Ajap1 Aars2 Phb1 Rasl11b Hdx Usp12 Nkain2 C2ORF88 Slamf1 Wscd2 Mal2 Clock
Atf7 ZNF345 Mrc2 Ccdc33 Stxbp4 Zfp280c Flt1 Eif1ax Btn1a1 Eif4e3 Slc1a2 Zfyve26 Hk2 Ccdc184 Larp1b Aebp2 Thrap3 Maml1 Trim32 Ybx1 Mob1a Lamc1 Jade2 Dpysl3 Tmcc1
Kcnj3 Abcc4 Lrrc38 Chst9 Slc22a8 C22ORF46 Tnni1 Strn Elavl4 Cdk5r1 P2rx4 Mras Lin54 Plekhh2 Asxl1 Helz Fgd4 Ube2ql1 Runx2 Cadm2 Nipbl Crls1 Gjc2 Rbm47 Rac2
Ust Wdr20 Gsr Hoxd9 Sec23a Mob1b Cgref1 Otub2 Pgm2l1 Smc5 Rasgrp1 Mrgbp Pitpna Slc7a1 Galnt14 Pprc1 Wasf3 Adgrf2 Col1a1 Uaca Pde5a Zfp518a Grik2 Lsm14a Emilin3
Ppef1 Themis Rap2b Timm10b Pcsk6 Hace1 Mboat2 Ubtf Slco4c1 Susd1 Ube2e2 Vps26a Ccdc152 Fam222b Zfx Spry3 Fam234b Fbxo45 Dcaf12l1 Zfp706 Cxcr1 Crnkl1 Ccny Rasal2 Tmem170
Arhgap5 Bcl11b Six1 Gphn Cemip Itgb1bp2 Kif1b Fam199x Septin3 Cavin2 Sstr5 Slc33a1 Iyd Trmt61a Sema3d Gtf3c2 Kazn Rictor Zpld1 Itga1 Acss1 Dip2c Ctbp2 Dthd1 Wdr33
KRTAP9-4 Rundc3b Pdpk1 Fpgt Ski Ago2 Myo1d Prrx1 Piwil4 Slc46a1 Nufip2 Mapkap1 Rnd3 Slc35f6 Xpa Wwtr1 Slc25a23 Setbp1 Paics Susd4 Spag9 Slk Rnf214 Erlin2 Adamts6
Ncaph2 Dpy19l1 Rab3gap2 Coq7 Cyp1b1 Grpr Btbd7 Zcchc24 Lrrc8c Ndufaf4 Kmt2a C11ORF70 Etv6 Cpm Manea Gpx8 Rimbp2 Agk Cd93 Zmynd11 Gucy1b1 En2 Trip11 Mdga2 C21ORF62
Stk35 Klhl14 Sprn Lpin2 B3galnt2 Rab3gap1 Nde1 Igf2bp2 Foxr2 Man1a2 Tstd2 Cep44 Slc22a4 Rnf139 Itga3 Strada Edem3 Fmnl3 Ocln Osbpl8 Dvl3 Ppp1cb Agps Lpp Kcnq3
Mef2c Rbmx Rbm45 Cntnap2 Kcnab3 Mettl21a Sort1 Bcorl1 Shox2 Lig3 Tsc1 Zbtb39 Pkp2 Cnnm3 Ston1 Cdc7 Abhd6 Taf5l Gbp2b Pgap4 Usp1 Cacna1c Luzp2 Arhgap28 Ccpg1
Mpst Frmd4a Frem2 Rest Irs1 Slc35a2 Trappc13 Coq3 Lrrc31 Wdr82 ZNF135 Macc1 Clec3a Ackr4 Them4 Mrps18b Arl14ep Thumpd3 Cbx5 E2f6 Rasa3 Iqsec3 Sptbn1 Ero1b Yap1
Pdlim5 Arrdc3 Kctd16 Tceanc2 Usp32 Dgki Klf8 Elovl2 Plpp6 Cdk7 Rnf182 Otp Gatc Pde4d Itga6 Mtx3 Tcf12 Zfp69 Parm1 Lratd2 Magea3 Cwc22 C15ORF54 Cd200 Syne3
Nipsnap2 Gprasp1 Cdh10 Actr2 Pusl1 Mdh1b Sstr1 Itpkb ZNF648 Lep Nxph4 Nipa2 Casp12 Snx4 Hoxd1 Csrnp2 Mical2 Aff4 Plcxd3 Sema3c Arf1 Sh3kbp1 Pals1 RABL2B Pou2f2
Fgf15 Ift43 Serbp1 Caln1 Fut9 Arhgap27 Gap43 Rabl2 Rac1 Sox14 Pate1 LINC00598 Sike1 Nr2e3 Kpna6 Kif5c Myoz2 Lsm12 Serpini1 Cyria Rab39b Pde10a Sipa1l2 Rwdd4a Fbrsl1
Gid4 Setx Sdcbp Tmem167b Mxi1 C2cd2 Bicdl1 Gria4 Vldlr Aifm1 Clrn1 Acvr2b Rbfox3 Tcfl5 Antxr1 Ntm Zfp516 Btbd18 Morn4 Camsap2 Gnptg Tmf1 Pou4f1 ZNF471 Osbpl3
Slc7a11 Eif5b Dcun1d5 Smpd4 Mid2 Muc20 Aff3 Parpbp Prr5l Ube3a Pax1 Arid4b C14ORF180 Abca1 Atp7a Tial1 Rbfox1 Fgd6 Runx1 Tnpo2 Sephs1 Tsc22d2 Fsd1l Il1r1 Cnbp
Jak2 Gnb1l Prkag2 Bbof1 Zcchc12 Plag1 Fuz Tppp Asb7 Fhod1 Il33 Treml4 Rnf126 Bmpr2 Lox Elmo2 Cpped1 Mef2a Atpaf1 Arhgef37 Ppp1r9a Limd2 Zdhhc3 Zfp385b Klhl28
Kdr Adap2 Phc3 Aspn Arl4c C8ORF46 Atxn7l3b Mmgt1 Dus4l Gpm6b Foxe1 C1ORF186 Lrrc51 Slc25a21 Maml3 Agbl5 Cggbp1 Has2 Mrnip Churc1 Myocd Ubash3a KIAA2026 Lgi2 Ago4
Eif1ad Nmrk1 Unc5cl Tmem135 Ryr2 Aida C8ORF74 Notch2 Jund Gpat3 Ccdc69 Insig2 Csnk1g1 Vti1a G3bp2 Mtmr1 Spred1 Zbtb24 Dolpp1 Antxr2 Pmp22 Epm2aip1 Cacna1a Pla2g4e Edc3
Rbms3 C9ORF170 Ift20 Ccn2 Tshz2 Klhl24 Pdpr Ipcef1 Lrrc34 Aak1 Ehmt1 Shc3 Swap70 Blmh Elk4 Tamalin Ascl1 Zfp36l2 Parp8 Cacng2 Scn2b Cadm1 Ptcd3 Slc35f1 Klf17
Has3 Ptprc Ankrd12 Wbp1l Lypd1 Sox6 Tnpo1 CXORF36 Xpc Scn11a Golph3 Dnajb12 Csnk1e Pdk3 Pde7b CYHR1 Fgl2 Prom2 Zfp106 Myo5b Dtx3l Txlnb C7 Ptprd Aplf
Ppm1j Stk38l Rgs5 Npnt Sp1 Trim55 Mprip Insr Dlat Ptges3 Zc3h14 Galnt13 Ankmy2 Khsrp Cpeb4 Rps3 Clec12b Il13ra1 Eif2s1 Pi15 Dcbld2 Adat2 Spon1 Bmp3 Bdh1
Wipi2 Mast4 Shank3 Rps6ka6 Acp3 Dtna Nsun6 Unc5d Egr2 Pnpo Kctd4 Iqch Eeig2 Fmn1 Swt1 Prpf4b Srrm4 Angptl7 Mppe1 Med23 Rpl22 Ltc4s Twf1 Nfat5 BOD1L1
Apool E2f3 Gcnt2 Ormdl2 ZNF397 Cav1 Hnrnph2 Ankrd33b Dsc2 Gli1 Sass6 Chd2 Klhl20 Ankrd40 Flg2 ISOC2 Flvcr1 Gcm2 Prkab2 Lgals8 Adamts19 Hps3 Dhx33 Slc25a12 Gpm6a
Opn1mw Myo9a Cpne8 Col11a2 Hs6st2 Tmem242 Fam162a Slc5a12 Bmpr1b Hao1 Zfp775 Agtr2 Nt5c2 Trim33 Pdzk1 Msr1 Cux1 Grm5 Gdnf Sh2d7 Prr15 Nkd1 Rgmb Ormdl1 Casz1
C3ORF38 Fam169a Mtx2 Luc7l Syt11 Pstk Ank2 Myh10 Vps53 Tmem128 Eif5a2 Wdr72 Mcc Nudcd1 Nhs Fbxl19 Bcl2l2 Hacd4 Hlcs Acot11 ZFY Mrps10 C1qbp ZNF862 Bmp6
Ulk2 Nog Slc9a6 Gpr26 Cnih3 Kank4 Ms4a4a Per2 Ldah C1ORF56 Slc6a14 Mims1 Paip2b Arsb Trmt9b Amd1 Vps37a Zkscan3 Trim39 Ncr1 Ezh1 Ctcf Zfp82 Dtx4 Rab37
Atxn7l3 Gabra4 Dzip1 Sec24a Gtpbp10 Pfdn1 Paqr8 Lims2 Igf1r Tmprss11e Cyyr1 Cd1d1 Efna3 Serp1 Tlr4 Mfap3l Sarm1 Qki Pkd2 Gpr39 Insm1 Slc24a2 Ptchd1 Tmem260 Cpeb2
Adpgk Dlx4 Lnpk Ark2c Ldlrad4 Atxn7 Krt222 Spop Cyb5b Cenpk Wipf1 Marveld1 Arhgef39 Mief1 Bsdc1 Bbx Mindy2 Rora Pde1a Myo6 Cd86 Enkur Ptger3 Serpinb13 Tbx15
Gli2 Cxadr Erlin1 Dnajc15 Zfpm2 Rell1 Uxs1 Msmo1 Asap2 C11ORF57 Slc16a2 Sox12 Pax2 Cdh17 Brip1 Ifnlr1 Rbm12 Acer3 Wnt7a Ptprj Ensa Mtpn Slc38a9 Capzb Iqsec1
Efnb2 Prr27 Lrp5 Mast3 Fgfbp1 Sc5d Cnn3 Usp46 Onecut2 Trpc4 Tgfbrap1 Casc3 Pclo Scn3b Mtmr12 Med12l Spg7 Ank Kctd17 Csnk2a1 Rhobtb3 Mical3 Slc60a1 Fabp4 Poc1b
Pbrm1 Sbno1 Nsd2 Mapre2 Cul2 Fam229b Phldb2 Sik1 Ms4a2 Tmem26 Rnf180 Xylb Ccbe1 Vps37d Trim9 Celf5 USP6 Phf6 Dhx8 Atp11c Fli1 Atp10b Nxt2 C7ORF71 Gpr34
Mturn Prkd1 Tmem106b Nfya Otud4 ZNF80 Otud7b Ranbp3l Ap1ar Xrcc4 Bmf Srcin1 Akirin1 Sephs2 Csde1 Hoxc4 Ralgapb Myo3b Xkr6 Gmeb2 Gmfb Nav1 Rd3 C17ORF78 Nap1l1
Adgrl1 C7ORF49 Map1b L2hgdh Gemin4 Slc11a2 Dctn4 Camta1 Bnc2 Usp13 Slc22a3 Col5a1 Cpt1a Trim65 Haus6 Unc80 Cyb5d2 Slc4a4 Elavl1 Usp37 Prpf38a Ptgfr Alkbh8 Chrnb2 Slitrk1
Shisa9 Zfand5 Ythdc2 Il18r1 Abce1 Smcr8 Kcnj13 KLLN Disc1 Ppargc1b Med13 Pcp4l1 Asb10 Rngtt Lztfl1 Bbs10 Acvr1c Tra2b Kcnma1 Zfyve1 Apaf1 Cdc25b RPL36A-HNRNPH2 Fhod3 Asb8
Ywhab Csrnp3 Gas2 Wdhd1 Septin2 Fbxo3 Bmp2 Nags Tanc2 Zc3h12c Mbtps2 Nsun4 Vax1 Fam117b Dbx2 Tead1 Hdac2 Snrnp200 Cdkn2b Cep41 Pgbd1 Ammecr1 Kbtbd8 Rspo2 Thsd4
Cox5a Fibin Lepr Dlgap2 Dkk2 Rs1 C18ORF32 Ctnnbl1 Glo1 Zfp28 Lrrc55 Gopc Ccdc93 Zeb2 Cast Tfap4 Acsl5 KIAA0355 Cbln2 Phox2a Ttc23 Tbr1 Unc13b Zfp329 Eif4h
Rgs16 Rgs6 Tfap2a Zfp488 Acvrl1 Lcp1 Slc25a24 Ciao3 Gabpa Mip Map7d1 Mmp16 Rpf1 Ankrd50 Spock1 Tll1 Grm8 Galnt15 Prrg3 Lin28b Riok3 Nat14 Akain1 Kif1a Chit1
Tmem236 Tmem215 Pnma5 Itga10 Dmgdh Cd36 TTC31 Zfp462 Pak5 Ccdc6 Hdac4 Cnih4 Lsamp Meis1 C2ORF74 Ccdc117 Fancg Pdp1 Snx18 Raph1 Tenm1 Adcy10 Maco1 Ptprt Cenpm
Foxj3 Svep1 Adrb1 Kdm7a Hmcn1 B4galt4 Tns3 Zfp91 Nexmif Cd28 Psmc2 C15ORF56 Lpin1 Sox21 Tbc1d1 Ucp3 Glce Nceh1 Zxdc Camkk1 Mrpl27 Dnajc16 St3gal2 Isx Slc67a2
Cdh6 Uhmk1 Pde11a Trim71 Eny2
